Set: Mason Type Diabetes
Species: Homo sapiens
Database: Enrichr library GeDiPNet 2023
Set type: genes associated with a disease
Resource: http://gedipnet.bicnirrh.res.in/

Genes (19):
- ABCC8 (ATP binding cassette subfamily C member 8)
- APPL1 (adaptor protein, phosphotyrosine interacting with PH domain and leucine zipper 1)
- BLK (BLK proto-oncogene, Src family tyrosine kinase)
- C12orf43 (chromosome 12 open reading frame 43)
- CEL (carboxyl ester lipase)
- CERKL (CERK like autophagy regulator)
- FAM167A (family with sequence similarity 167 member A)
- GCK (glucokinase)
- HNF1A (HNF1 homeobox A)
- HNF1A-AS1 (HNF1A antisense RNA 1)
- HNF1B (HNF1 homeobox B)
- HNF4A (hepatocyte nuclear factor 4 alpha)
- INS (insulin)
- INS-IGF2 (INS-IGF2 readthrough)
- KCNJ11 (potassium inwardly rectifying channel subfamily J member 11)
- KLF11 (KLF transcription factor 11)
- NEUROD1 (neuronal differentiation 1)
- PAX4 (paired box 4)
- PDX1 (pancreatic and duodenal homeobox 1)
